Organism: Danio rerio
Source: Gene Ontology annotations
Aspect: molecular function
Evidence codes: IBA biological aspect of ancestor

Genes annotated directly: enables, IBA (8):
- si:zfos-1505d6.3 (si:zfos-1505d6.3)
- zp2.1 (zona pellucida glycoprotein 2, tandem duplicate 1)
- zp2.3 (zona pellucida glycoprotein 2, tandem duplicate 3)
- zp2.5 (zona pellucida glycoprotein 2, tandem duplicate 5)
- zp2.6 (zona pellucida glycoprotein 2, tandem duplicate 6)
- zp3a.1 (zona pellucida glycoprotein 3a, tandem duplicate 1)
- zp3c (zona pellucida glycoprotein 3c)
- zp3d.2 (zona pellucida glycoprotein 3d tandem duplicate 2)

GO term: acrosin binding
Binding to acrosin, a protein that is found in the acrosomes of sperm and possesses protease and carbohydrate binding activities.
Identifier: GO:0032190
Parent terms: is a enzyme binding
